# GOMF_IRON_ION_TRANSMEMBRANE_TRANSPORTER_ACTIVITY

Organism: Mus musculus
Source: MSigDB 2026.2.Mm, GO molecular function

iron ion transmembrane transporter activity

Members (10):
- Slc39a14 (solute carrier family 39 (zinc transporter), member 14)
- Slc11a2 (solute carrier family 11 (proton-coupled divalent metal ion transporters), member 2)
- Slc25a37 (solute carrier family 25, member 37)
- Tfrc (transferrin receptor)
- Mcoln1 (mucolipin 1)
- Mmgt1 (membrane magnesium transporter 1)
- Slc40a1 (solute carrier family 40 (iron-regulated transporter), member 1)
- Slc11a1 (solute carrier family 11 (proton-coupled divalent metal ion transporters), member 1)
- Mcoln2 (mucolipin 2)
- Slc25a28 (solute carrier family 25, member 28)

Exact source: GO:0005381
